Set: Nasal inflammation
Species: Homo sapiens
Database: Enrichr library DisGeNET
Set type: genes associated with a disease
Resource: https://www.disgenet.org

Genes (10):
- HYDIN (HYDIN axonemal central pair apparatus protein)
- IDUA (alpha-L-iduronidase)
- ZMYND10 (zinc finger MYND-type containing 10)
- ODAD2 (outer dynein arm docking complex subunit 2)
- SPAG1 (sperm associated antigen 1)
- DRC2 (dynein regulatory complex subunit 2)
- DNAAF11 (dynein axonemal assembly factor 11)
- CFAP298 (cilia and flagella associated protein 298)
- DNAAF5 (dynein axonemal assembly factor 5)
- RSPH1 (radial spoke head component 1)
